Organism: Homo sapiens
Source: Alliance of Genome Resources disease annotations
Evidence codes: IAGP association of genotype and phenotype

Associated genes (1):
- FLNA (filamin A): implicated, IAGP PMID:16835913; IAGP

Disease: frontometaphyseal dysplasia 1
A frontometaphyseal dysplasia characterized by generalized skeletal dysplasia, deafness, and urogenital defects that has material basis in homozygous or hemizygous mutation in FLNA on chromosome Xq28.
Identifier: DOID:0111786
Synonyms: FMD1
Parent terms: is a X-linked recessive disease; is a frontometaphyseal dysplasia
